microRNA set: FAM45A
Species: Homo sapiens
Database: miEAA, NPInter mature

microRNAs (5):
hsa-miR-1193, hsa-miR-1226-3p, hsa-miR-1227-3p, hsa-miR-4267, hsa-miR-572
